# carbon utilization

Organism: Nakaseomyces glabratus CBS 138
Source: Gene Ontology annotations
Aspect: biological process
Evidence codes: IEA electronic annotation; IMP mutant phenotype

A series of processes that forms an integrated mechanism by which a cell or an organism detects the depletion of primary carbon sources and then activates genes to scavenge the last traces of the primary carbon source and to transport and metabolize alternative carbon sources such as carbon dioxide or carbonic acid. The utilization process begins when the cell or organism detects carbon levels, includes the activation of genes whose products detect, transport or metabolize carbon-containing substances, and ends when carbon is incorporated into the cell or organism's metabolism.

Genes annotated directly (2):
- NCE103 (carbonate dehydratase NCE103): acts upstream of or within, IEA
- PCK1 (phosphoenolpyruvate carboxykinase PCK1): acts upstream of or within, IMP PMID:38641593

Identifier: GO:0015976
Synonyms: carbon utilization by utilization of organic compounds; heterotrophy
Parent terms: is a response to nutrient levels
